Organism: Mus musculus
Source: DoRothEA
Confidence scale: A (highest, curated) to E (lowest, predicted from motifs or co-expression)

Confidence A, negative mode of regulation (2):
- Cd34 (CD34 antigen)
- Nfkb1 (nuclear factor of kappa light polypeptide gene enhancer in B cells 1, p105)

Confidence A, positive mode of regulation (16):
Aldh1a2, Brf1, C3ar1, Cdh13, Cdh23, Chst11, Dock9, Elmo1, Erg, Myb, Nbas, Plekho1, Ppp3ca, Ssh2, Ube2h, Usp34

Transcription factor: Tal1 (T cell acute lymphocytic leukemia 1)
